Organism: Homo sapiens
Source: Enrichr library CCLE Proteomics 2020
Set type: proteins with high abundance in a cell line or tissue by mass spectrometry
Resource: https://portals.broadinstitute.org/ccle

Genes (447):
AAR2 ABCA2 ABI2 ABRAXAS2 ACTR1A ADGRL2 ADSL AKAP17A AKT2 ALK ALKBH4 AMER2 ANKRD52 AP1G2 AP1M1 APBA1 APH1B APOE ARCN1 ARF5 ARHGDIA ARL13B ARL2 ARMCX5 ARSB
ATAT1 ATG16L1 B4GALNT1 BCCIP BCORL1 BEND5 BMPR2 BRDT BUB1B C17orf75 C19orf12 C19orf47 C2orf69 CACNA1A CACNA2D2 CACYBP CADM2 CAMKMT CAP1 CAP2 CAPZB CASP9 CBL CC2D1B CCDC32
CCDC60 CCN2 CD7 CDAN1 CDC25C CDCA7L CDH10 CDH4 CDH6 CDK5 CENPM CEP135 CFAP418 CFD CFL2 CHM CHMP1A CHPF2 CIBAR1 CLASP2 CLIP4 CMTR1 CNN1 CNOT4 CNTNAP1
COL11A1 COL23A1 COL2A1 COL3A1 COL5A1 COL5A2 COLEC12 COLGALT2 COMMD1 COQ8B COTL1 CRTAP CTPS1 CUL7 CXXC4 CYGB CYP20A1 CYP3A7 DBNDD1 DCTN1 DCTN3 DCUN1D4 DDX19A DDX43 DEF8
DES DISP2 DLGAP5 DLL3 DNAH12 DNAL1 DPF1 DPH5 DPYSL4 DRAP1 DTD2 DUSP12 DUSP3 DVL2 DYNC1LI1 DYNC2LI1 DYNLT2B EAPP EDEM3 EEF1A2 EEF1AKMT2 EEIG2 EIF1AY EIF3K EIF4A1
EIF4E3 ENOSF1 ETV1 EVI5 FAM117B FAM177A1 FAM9C FEZ2 FKBP10 FKBP14 FLCN FPGT FSD1 GAP43 GCFC2 GDI1 GJC1 GLMN GLO1 GLT8D2 GPC3 GPC4 GPN1 GPN3 GPRASP2
GPX7 GRM5 GTF3A GTSE1 HAPSTR1 HAUS2 HAUS3 HBEGF HBG1 HCCS HDDC2 HECTD3 HMBS HOOK3 HPRT1 HS1BP3 HSP90AA1 HSP90AB1 HSPB1 HTRA3 HUS1 IFT25 IMPA1 INA ISYNA1
ITGA2B JAM3 JUND KATNAL2 KDM8 KIF11 KIF1B KIF3A KIF4A KIF4B KNTC1 KPNA2 KPNB1 L1TD1 LGALS1 LIMK1 LIN28B LPIN2 LPIN3 LRRC40 LRWD1 LTF LUC7L MAD2L1 MAGEA3
MAP2 MAP2K4 MAP2K6 MAP3K7 MAP4K3 MAP7D1 MAPK9 MAPRE1 MCM3 MCM8 MCRIP1 MED18 MED20 MEGF8 MEIS1 METTL6 MEX3D MFAP5 MICA MICAL1 MID2 MITD1 MMS22L MOB4 MRPL28
MSANTD4 MSRB3 MTCL1 MTF2 MYBPH MYH7B NAGA NCCRP1 NDC80 NDRG3 NEK3 NIF3L1 NME4 NOTCH2 NPDC1 NRBP1 NRG1 NSUN6 NTAN1 NUDT1 NUDT15 NUMBL ODAD2 ODC1 OLA1
ORC4 ORC5 OSBPL6 OSGEP OSGEPL1 OTUB1 P3H1 P3H4 PAFAH1B1 PAICS PAIP1 PALM3 PANX2 PAPLN PAX3 PAX6 PAXIP1 PBDC1 PBX2 PBX3 PDCD5 PDE3A PFAS PGAP6 PHF6
PHLPP1 PIAS2 PIP5K1C PITPNB PLA2G15 PLBD2 PLEKHG1 PLPP1 PNMA8A POC1A POFUT1 POGLUT3 POLE2 POSTN POT1 POU3F3 PPAT PPP2R1B PPP4C PPP4R1 PRCP PRIM1 PRORP PRPH PRSS3
PSMA4 PSMA6 PSMA7 PSMA8 PSMB1 PSMB2 PSMB5 PSMB6 PSMD11 PSMD8 PSMG1 PSMG3 PSMG4 PTPN11 PTPRN2 PYGM QTGAL RAB31 RAB39A RAB3GAP1 RACK1 RAD51B RAD9A RB1CC1 RBM20
RBP7 RGMB RIC8B RIPK1 RLIG1 RNF135 RNGTT RPA1 RPA2 RPAIN RPL26L1 RPLP0 RPUSD3 RTCA RWDD1 SAC3D1 SAGE1 SALL4 SAMD4B SARS2 SASS6 SBF2 SBNO1 SDSL SELENOM
SEMA3A SFRP4 SGCB SIK2 SIRAL2 SIRT2 SLC15A4 SLC38A4 SLC43A2 SLFN14 SMCHD1 SMS SNF8 SNRPD1 SNTA1 SNX6 SOX3 SPAG5 SPINDOC SPRY2 SRF STARD9 STRN3 SUGT1 SUPT5H
SYNPO2 TAB1 TAF10 TANGO6 TARBP2 TBC1D22B TBCB TBCD TBCE TBKBP1 TCEAL9 TENM4 TEX11 TGS1 THBS3 TIMELESS TIMM50 TMEM175 TOE1 TPST2 TRAK2 TRIL TRMT13 TSC22D2 TSNAX
TTC21A TTK TTN TTPAL TUBA1B TUBA3C TUBB2A TUBB2B TUBB4A TUBE1 TWSG1 TXLNG TYMS UBE2Q1 UBE2V1 UBE2V2 UBL7 UGT1A1 UPK2 UPP1 USP14 VIM VPS25 VPS36 VTA1
WDCP WDR4 WDR62 WTIP WWC2 WWC3 XIAP ZBTB34 ZC3HAV1L ZDBF2 ZDHHC23 ZEB2 ZFP64 ZFYVE21 ZNF227 ZNF414 ZNF507 ZNF536 ZNF608 ZPR1 ZWILCH ZWINT

Gene list: NCIH661 LUNG TenPx17
